# cell death in response to hydrogen peroxide (GO:0036474)

Organism: Homo sapiens
Source: miEAA, GO Annotations indirect mature

microRNAs (22):
hsa-miR-3689a-5p, hsa-miR-297, hsa-miR-147a, hsa-miR-3689e, hsa-miR-6818-5p, hsa-miR-511-3p, hsa-miR-1296-5p, hsa-miR-769-3p, hsa-miR-190a-5p, hsa-miR-574-5p, hsa-let-7b-5p, hsa-miR-877-5p, hsa-miR-205-5p, hsa-miR-1-3p, hsa-miR-190b-5p, hsa-miR-3689f, hsa-miR-567, hsa-miR-223-5p, hsa-miR-7-5p, hsa-miR-3689b-5p, hsa-miR-6867-5p, hsa-miR-98-5p
